NR6A1 (nuclear receptor subfamily 6 group A member 1)
Homo sapiens, ChEA3, GTEx co-expression library

Content: the 300 genes whose expression follows the factor's most closely across GTEx samples

Co-expressed genes (300):
DCAF4L1, DCAF4L2, DPEP3, DMRTC2, TSPYL6, RNF17, TESMIN, STK31, GGA1, ASZ1, DOT1L, TDRD9, MAJIN, PASD1, ZCWPW1, SMC1B, SYCP3, DMRT1, STAG3, DAZL, CCDC172, DDX4, ZNF541, FBRS, RBM46,
MEIOB, DMRTB1, FKBP6, C5orf47, TOPAZ1, MAGEC2, BAG6, TERB1, PRAME, HORMAD1, PHKG2, TEX14, SYCP1, MAGEB2, KDM5B, HORMAD2, ACTL8, MOV10L1, MAGEA4, HENMT1, MORC1, MRGBP, ANHX, SLC25A31, CCDC157,
LINC01206, C19orf84, TDRD5, TDRD1, TDRD12, RBMXL2, SRRM2-AS1, SAYSD1, CTCFL, EXD1, SSX3, KCTD19, MAGEC1, KASH5, VRK3, SYCP2, TDRG1, FMR1NB, MED26, TEX101, WDR62, SYNGR4, ADAD2, TCAM1P, KIF24,
PPM1G, PIWIL2, ZPBP2, NUP210L, C5orf58, SPATA22, TUBB4B, SRRT, IFT122, WDR87, PHF7, MEIOSIN, PRRC2A, TTC21A, NUP214, LEF1-AS1, SLC25A3P1, ESX1, SPATA33, TBL2, PRR22, MAEL, CCDC158, EID3, REEP6,
C18orf63, COX6B2, LINC00837, NUP188, PRR23A, GPR137, PSMA8, AURKC, YBX2, TAF7L, KRABD1, SPDYA, ZNF646, HSF5, LINC01019, CNTD1, HSF2BP, C9orf43, SHCBP1L, ZNF473, IHO1, MEIOC, CCDC87, TSGA10, DNAH8,
TEX30, SYCE3, DSCR8, SENP1, SAP130, NPAP1, DNAAF8, BRD8, COX8C, BOLL, DNAJC5G, LINC02901, INCA1, TKTL2, LINC01606, AGBL5, TFDP3, SPO11, GTSF1, ACRBP, RBMXL3, TRIM71, ANKMY1, PRDM9, GLB1L,
RNF32, STRN4, PCSK4, LRWD1, HDGFL1, TUBA3C, CATSPERG, CCHCR1, SCAND3, KDM4D, ZPBP, RAD51AP2, MAGEA3, PIWIL1, FAR2P1, SAMD15, PRR19, RBM44, PKMYT1, SPINK2, TERB2, C1orf56, ZFAND4, DDX43, LINC00930,
GDPD4, LINC00661, LINC01838, LRRC36, SYCE1, PFN4, DRICH1, STPG3, RPL10L, REXO5, SMG7, LINC00567, RAE1, EGLN2, SFMBT1, DRC10, AXDND1, FNDC11, FAM186B, CCER1, DRC7, FAM209A, PABPC3, NUTM1, ADAM2,
MARCHF11, LINC01015, RSPH6A, KRT18P55, FBXO24, EFCAB6, KDM1A, TMEM225B, CMTM2, DRC5, DPY19L2P2, STKLD1, SYCE2, ATP8B3, FBXW5, SUPT5H, RNF138, SPATA31D1, ATP8B5P, MFSD6L, IQUB, CCDC42, CATSPERE, MEX3B, MYADML,
IQCN, TKTL1, LINC01815, USP42, UBBP4, ODF2, MAP3K14-AS1, ZMYND10, TEX19, CHCT1, SHOC1, ZC2HC1C, TCP10L3, LINC00879, TDRD10, SLC6A16, SLC9B1, CABLES2, ALKBH7, ZNF560, MAGEB1, MAGEB6, MARCHF10, SOX30, C16orf95,
FAM225A, TMEM239, USP29, PRPS1L1, MROH2B, LUZP4, DEUP1, CEP43, MEI1, PPP6R1, LDHAL6B, C1orf167, SPATA8, IRAG1-AS1, SPACA1, DEFB123, C2orf78, TRIM60, CCDC150, C16orf96, FAM209B, LINC01191, POM121L2, ISG20L2, CUL3,
IZUMO4, LCA5L, ACR, ATXN2L, ROPN1L, ROPN1, REDIC1, FOXN4, NUP98, LRCH4, SIRPD, PROCA1, TUBA3D, C1orf94, REC114, C16orf90, LINC00905, CALR3, MAGEA1, CFAP184, FAM229A, SPACA4, BRDT, GAPDHS, MAGEB4
